GRHL2 (grainyhead like transcription factor 2)
Homo sapiens, ChEA3 tissue library, breast

Content: genes co-expressed with the factor in samples of this tissue

Co-expressed genes (300):
EMP2, MYO5C, SLC9A2, TBC1D30, AP1G1, PPM1H, KDM5B, TRIM37, FOXA1, SETDB1, RPS6KB1, HEATR6, SMARCD2, HIPK1, APPBP2, STRBP, ZFP62, PRMT6, ESRP1, PSMD6, BRIP1, CAND1, PPP6R3, TUBD1, PLEKHF2,
ZMYND11, NCOA3, ARID2, ATMIN, MED13, FAM120AOS, CDC50B, CSDE1, USP32, PPM1D, NSD1, CHD6, CDH1, MREG, LRRC37A16P, CTPS2, DDX23, GFRA1, INTS2, NRAS, SUDS3, EIF4B, SP1, TLK2, ATXN7L3B,
B3GALNT1, CPNE3, ZNF572, ESRP2, ERI2, DHX40, ANGEL1, JPT2, RABGAP1, GPHRB, CEP15, ANXA9, ZNF217, MTMR4, ZDHHC20, SLC38A1, ZMYM2, TDRD5, VPS45, ZNF12, FREM2, PCDHA11, IQANK1, SPOPL, COIL,
SIKE1, CERS2, UBFD1, HECTD1, HMGN1, RNF139, TFAP2C, LARGE1, ZNF687, H3C6, KRT18, ERBB3, SF3B3, DCTN5, TBK1, CXXC5, TSPYL1, MAP7, TUBA5P, NCAM2, SMG8, NELFCD, DCLRE1B, TDG, ENSA,
SPPL2A, UBE4A, KMT5B, TOP2B, NBN, BCAS2, CLTC, RBAK, LRRC1, DNAJC22, AMZ1, NEBL, MBTPS1, EARS2, ADRA2C, ISOC1, ARPP19, PTBP3, ZBTB6, TYW2, ZNF138, GPR160, IQCE, TPD52L1, ZFP1,
PSPC1, ANKRD18EP, ZDHHC23, GPD1L, PPP1R3D, MPP7, RRN3, SYTL5, PCCB, CCDC170, BCAS3, ABAT, COG3, KLHL12, VSIG10, SULF2, TBX2, AP1M2, NMD3, TIMELESS, ALG10, GAPVD1, CBX5, NRIP1, SPTSSB,
MSX2, TRPM7, ZBTB26, CCDC117, TMEM183A, LEO1, PARD6B, CDC42SE1, TDRKH, DCPH1, GOLGA5, TTC39A, PCDHA6, ZNF730, ZBTB42, XXBAC-BPG248L24.10, BAGE2, HENMT1, ZNF778, NDUFB8P2, STARD10, MKS1, GSE1, NSUN7, SMIM14,
THOC7, SKA2, DNAJC14, BAMBI, GTF3C1, USP10, RAB15, ATP9A, ZNF664, CYB561, BAG5, NUCKS1, CPSF6, ZNF525, CIPC, SLC35A1, ZNF252P, CHD8, SIX4, ATXN7, CDYL2, FAM106DP, RAB25, CMTR2, MON2,
FRAT2, STX6, USP7, SETD3, TDH, EPB41L5, BRI3BP, RBM12B, KLHL36, PRELID3B, RAD51C, TRIQK, TMBIM6, GPR27, MCRS1, IDH2, FANCD2, XBP1, ZNRF1, EPCAM, SYNJ2BP, MRPL9, TTF2, BMP7, LNX2,
AP4E1, RAB3D, DDX6, SYTL2, STYX, SLC2A3P4, SLC39A9, COG4, DIP2B, GAN, ZNF627, ARHGAP35, SLC25A24, GOLGA1, RP3-382I10.7, ACKR3, RAB11FIP4, TMEM64, ATAD2B, NRCAM, ZNF410, MED13L, RP11-73B2.6, ATG2B, SHROOM2,
CCNT1, RMDN1, DSCAM, FBXO21, RFWD3, RMND1, GREB1, DMXL2, ANKRD46, SEMA3C, ADAMTS19, SPICE1, RALGAPA1, SRSF1, CACNG4, GNPNAT1, HACD3, BRWD1, RPL30, ALDH5A1, PHLPP2, DICER1, GLE1, INTS8, SNX4,
TMCC1, PDPK1, HELZ, GLRX5, CGN, OTUD6B, GTF2I, TPTE, INPP4B, KIF22, PI4KB, DNPEP, EXD2, APH1A, DLG3, H2BC10, FAM174B, MAGEF1, PREX1, RPE, ZNF732, PMS2, ZNF680, SCAF8, PPP1R13B
